Organism: Rattus norvegicus
Source: Gene Ontology annotations
Aspect: biological process
Evidence codes: IBA biological aspect of ancestor; IEA electronic annotation; ISO sequence orthology; ISS sequence or structural similarity

Genes annotated directly (9):
- Blvrb (biliverdin reductase B): acts upstream of or within, ISO | involved in, IEA; ISO
- Gata1 (GATA binding protein 1): acts upstream of or within, ISO | involved in, IEA; ISO
- Mpig6b: involved in, ISS; ISO
- Sp1 (Sp1 transcription factor): acts upstream of or within, ISO
- Sp3 (Sp3 transcription factor): acts upstream of or within, ISO
- Tal1: acts upstream of or within, ISO | involved in, ISO
- Thpol1 (thrombopoietin like 1): involved in, IEA; ISS; ISO
- Uba5 (ubiquitin-like modifier activating enzyme 5): involved in, ISS; IEA; ISO
- Zfpm1 (zinc finger protein, multitype 1): acts upstream of or within, ISO | involved in, IBA

Genes annotated directly: involved in, ISO (4):
Cdkn2b, Maf, Mxra7, Tesc

Further genes annotated to more specific terms (19):
Zfp385a, Ep300, Wasf2, Gp1ba, Meis1, Srf, Pip4k2a, Sh2b3, Nbeal2, Fli1, Gp1bb, Kit, Gp5, Gp9, Vps33b, Ptpn11, Abi1, Ptpn6, Med1

GO term: megakaryocyte differentiation
The process in which a myeloid precursor cell acquires specializes features of a megakaryocyte.
Identifier: GO:0030219
Synonyms: megakaryocyte cell differentiation
Parent terms: is a myeloid cell differentiation
Child terms with annotated genes: megakaryocyte development (23)
